Transcription factor: ZNF10 (zinc finger protein 10)
Species: Homo sapiens
Database: ChEA3 tissue library, ovary
Content: genes co-expressed with the factor in samples of this tissue

Co-expressed genes (300):
TRIM60P18, ZNF177, DPRXP3, ZPBP2, OR7E89P, VN1R76P, OR4A41P, ZSWIM5P1, CEACAMP9, RP11-629B11.4, RP11-395A23.1, CTD-2014N11.2, RP11-91J3.1, TRAV1-1, OR5B3, RP11-665E10.5, RP11-864G5.1, TMEM196, GCSHP2, SPATA31D2P, EFCAB14P1, OR4E2, RP11-760D2.13, RP11-688H10.1, RP11-30P21.2,
MKNK2P1, KRT18P51, MTND5P35, RP11-64C12.3, MFSD1P1, ZFRP1, XPO6P1, OR7E159P, RP11-365D9.1, MTCO2P11, CLDN18, CTD-2381F24.1, TMEM207, KLHL10, OR6V1, AC004987.9, PBX2P1, RPL23AP25, OR7E116P, SRPK2P1, SEPTIN14P19, MED15P6, RP11-18M17.1, ARHGAP40, RPL36AP43,
RP11-1082I11.2, H2AZP4, SKP1P3, ANKK1, PIGUP1, FTH1P22, DNAJC8P1, CTD-2158P22.1, RPL7AP26, OR14J1, UBE2V1P6, SPANXN1, LINC00266-2P, AC009963.5, CDC27P1, WFDC11, ANKDD1B, VPS54, RP13-401N8.3, FABP2, RP11-428G5.7, MTND1P28, PMS2P4, RP11-23F23.3, BCAS2P2,
AC105342.1, DPH3P1, MTND5P6, STOX1, IL17RE, P2RY10, DDX43P1, TRAV8-3, ASCL3, ZNF75BP, RP11-369K16.1, RP11-69L16.6, METTL14, CD33, RP11-503N18.5, AE000660.4, TMX2-CTNND1, ZNF831, KRT8P31, KCNK4, OR4A19P, ITM2BP1, AC090602.2, SH2D4A, BTBD10P1,
GAPDHP71, RPL10AP1, ZNF841, FAR1P1, AC019070.1, AC005517.3, HNRNPA3P11, SYNPR, HNRNPA1P49, POLE, TMA16P2, MRPS31, ZNF90P1, OR4K7P, ATP6V0A4, RP11-382B18.3, MYT1, SCLY, ZNF224, KRTAP3-1, OSTCP8, KRT37, SNAPC5, CFAP91, RP3-499B10.3,
RGS17, LRRC39, ZNF84, AKAP10, C3orf86P, PLD4, GTF2IRD2P1, EIF2B1, BRAP, KRT19P2, CD300LD, ARG2, RP11-157J24.1, SWT1, FPGT-TNNI3K, ZNF763, OR2A13P, RBP7, CTD-3018O17.6, SHANK1, AC093106.4, WDR11, HHAT, MED17, RP11-553D4.2,
GUCA1C, FAM3A, SLC9A8, YWHAEP7, AACSP1, MTND5P7, BP-2171C21.6, CCL23, RP11-309P22.1, DHDDS, URGCP, CASTOR3P, SP3P, AL592183.1, ZNF350, CCSER1, EBF2, CSMD2, CTD-2313D3.1, ENSAP2, IMPDH1P6, CLEC3A, RP4-593M8.1, TMEM255A, RP11-146E13.5,
ZNF280A, ZCWPW1, RP3-425P12.4, SSX1, PRKG1, RP11-449H3.1, XXBAC-BPG181M17.5, FAM133DP, RTEL1P1, RP11-288K12.1, PTH1R, RP11-686G8.1, DPH6, AC156455.2, AIF1L, ZNF605, FHIT, ERCC6L2, YWHAQP5, SLC25A52, RP11-486B10.4, ZNF33BP1, ACTG1P16, ATF7IP2, ANGEL2,
AC005534.6, SEC13P1, SEPTIN7P9, RP11-3K24.1, GOLGA6L17P, HYCC1, UBXN10, PTTG2, PTBP2, USP29, MROH1, ZG16, ABC7-42418200C9.1, TEX55, LAPTM4BP1, CD8B, HOXC8, RP11-419C5.2, PTPN5, LRRIQ1, RPN1, CYP2A7, PLA2G4C, OR10J8P, ZNF518B,
GFI1B, SHISAL1, RP11-597D13.7, TRPV4, RPE, SENP6, FAM216B, CHTOP, C3orf38, GPATCH2, RUFY3, KLRK1, GPR82, PTGES3L, CHSY3, RPL29P25, RP1-102E24.6, KCNN2, RP13-104F24.1, USP32P1, TCEA1P2, ACSF3, MEGF10, FXYD7, PGLYRP4,
BRAFP1, GLIPR1L2, CD28, AK3P5, APC, GLB1L, LCT, SMAP2, PFKFB2, RPL9P3, C5orf22, SHOX2, RP11-83J16.1, EYA1, IQCB1, CHIAP2, STMN4, ZNF649, ESF1, LRRC34, NXNL2, ZNF740, CENPBD1P, TXNP1, RP11-411B6.6,
CTD-2024I7.1, NMD3P1, CDK10, DGCR6, SLC7A15P, ZNF592, POMK, GTPBP8, AC000367.1, KCNAB1, CLK4, GUCA1A, CCP110, CYTH3, AKIRIN2, FMC1-LUC7L2, RP11-175P13.3, RIPPLY3, EGFEM1P, COPS8, PACRG, PMS2P11, HTR2C, FOLH1, KRT18P37
